# TG(22:2(13Z,16Z)/18:1(9Z)/22:4(7Z,10Z,13Z,16Z))

Organism: Homo sapiens
Source: Harmonizome dataset HMDB Metabolites of Enzymes
Set type: metabolite
Association: protein-metabolite associations by manual literature curation
Measurement: association by literature curation

Genes (34):
- APOA1 (apolipoprotein A1)
- APOA4 (apolipoprotein A4)
- APOA5 (apolipoprotein A5)
- APOB (apolipoprotein B)
- APOC3 (apolipoprotein C3)
- APOE (apolipoprotein E)
- CD36 (CD36 molecule (CD36 blood group))
- CEL (carboxyl ester lipase)
- CES1 (carboxylesterase 1)
- CETP (cholesteryl ester transfer protein)
- CPT1A (carnitine palmitoyltransferase 1A)
- CPT1B (carnitine palmitoyltransferase 1B)
- CPT2 (carnitine palmitoyltransferase 2)
- DGAT1 (diacylglycerol O-acyltransferase 1)
- DGAT2 (diacylglycerol O-acyltransferase 2)
- LIPA (lipase A, lysosomal acid type)
- LIPC (lipase C, hepatic type)
- LIPE (lipase E, hormone sensitive type)
- LIPF (lipase F, gastric type)
- LIPG (lipase G, endothelial type)
- LPL (lipoprotein lipase)
- MGLL (monoglyceride lipase)
- MOGAT1 (monoacylglycerol O-acyltransferase 1)
- MOGAT2 (monoacylglycerol O-acyltransferase 2)
- MOGAT3 (monoacylglycerol O-acyltransferase 3)
- MTTP (microsomal triglyceride transfer protein)
- P4HB (prolyl 4-hydroxylase subunit beta)
- PLB1 (phospholipase B1)
- PNLIP (pancreatic lipase)
- PNLIPRP1 (pancreatic lipase related protein 1)
- PNLIPRP2 (pancreatic lipase related protein 2 (gene/pseudogene))
- PNPLA3 (patatin like domain 3, 1-acylglycerol-3-phosphate O-acyltransferase)
- PNPLA4 (patatin like domain 4, phospholipase and triacylglycerol lipase)
- SLC27A1 (solute carrier family 27 member 1)

Link: http://www.hmdb.ca/metabolites/HMDB54442
